Set: regulation of protein secretion
Species: Homo sapiens
Database: Harmonizome dataset GO Biological Process Annotations 2023
Description: Any process that modulates the frequency, rate or extent of the controlled release of a protein from a cell. (Gene Ontology, GO_0050708)
Link: http://amigo.geneontology.org/amigo/term/GO_0050708
Set type: biological process
Association: gene-biological process associations from curated gene annotations
Measurement: association by literature curation

Genes (103):
- ABCG1 (ATP binding cassette subfamily G member 1)
- ACHE (acetylcholinesterase (Yt blood group))
- ADAM8 (ADAM metallopeptidase domain 8)
- ADAM9 (ADAM metallopeptidase domain 9)
- ADCY8 (adenylate cyclase 8)
- ADTRP (androgen dependent TFPI regulating protein)
- ALOX5 (arachidonate 5-lipoxygenase)
- ANG (angiogenin)
- ANKRD1 (ankyrin repeat domain 1)
- APBB1 (amyloid beta precursor protein binding family B member 1)
- APBB3 (amyloid beta precursor protein binding family B member 3)
- APOE (apolipoprotein E)
- ARF6 (ARF GTPase 6)
- ARFIP1 (ARF interacting protein 1)
- ATP13A2 (ATPase cation transporting 13A2)
- BMAL1 (basic helix-loop-helix ARNT like 1)
- BMP6 (bone morphogenetic protein 6)
- CCL5 (C-C motif chemokine ligand 5)
- CD2AP (CD2 associated protein)
- CD33 (CD33 molecule)
- CELA2A (chymotrypsin like elastase 2A)
- CLOCK (clock circadian regulator)
- CYP51A1 (cytochrome P450 family 51 subfamily A member 1)
- DNAJC1 (DnaJ heat shock protein family (Hsp40) member C1)
- DNM1L (dynamin 1L)
- DPH3 (diphthamide biosynthesis 3)
- DRD2 (dopamine receptor D2)
- DRD3 (dopamine receptor D3)
- DRD4 (dopamine receptor D4)
- EIPR1 (EARP complex and GARP complex interacting protein 1)
- ENSA (endosulfine alpha)
- ERP29 (endoplasmic reticulum protein 29)
- EXOC7 (exocyst complex component 7)
- EXPH5 (exophilin 5)
- EZR (ezrin)
- FGA (fibrinogen alpha chain)
- FGB (fibrinogen beta chain)
- FGG (fibrinogen gamma chain)
- FRMD4A (FERM domain containing 4A)
- G6PC2 (glucose-6-phosphatase catalytic subunit 2)
- GCG (glucagon)
- GCK (glucokinase)
- GIP (gastric inhibitory polypeptide)
- GIPR (gastric inhibitory polypeptide receptor)
- GOLPH3 (golgi phosphoprotein 3)
- GOLPH3L (golgi phosphoprotein 3 like)
- HADHA (hydroxyacyl-CoA dehydrogenase trifunctional multienzyme complex subunit alpha)
- HMGCR (3-hydroxy-3-methylglutaryl-CoA reductase)
- HNF4A (hepatocyte nuclear factor 4 alpha)
- IER3IP1 (immediate early response 3 interacting protein 1)
- IFNG (interferon gamma)
- IGF1 (insulin like growth factor 1)
- IL12A (interleukin 12A)
- IL12B (interleukin 12B)
- IL1A (interleukin 1 alpha)
- IL1B (interleukin 1 beta)
- IL6 (interleukin 6)
- INS (insulin)
- KCNA5 (potassium voltage-gated channel subfamily A member 5)
- KCNJ11 (potassium inwardly rectifying channel subfamily J member 11)
- LLGL1 (LLGL scribble cell polarity complex component 1)
- LLGL2 (LLGL scribble cell polarity complex component 2)
- MTNR1B (melatonin receptor 1B)
- MYH10 (myosin heavy chain 10)
- MYO18A (myosin XVIIIA)
- MYOM1 (myomesin 1)
- NEUROD1 (neuronal differentiation 1)
- NOS2 (nitric oxide synthase 2)
- P3H1 (prolyl 3-hydroxylase 1)
- PER2 (period circadian regulator 2)
- PICK1 (protein interacting with PRKCA 1)
- PLA2G1B (phospholipase A2 group IB)
- PPIA (peptidylprolyl isomerase A)
- PPID (peptidylprolyl isomerase D)
- PPP3CB (protein phosphatase 3 catalytic subunit beta)
- RFX3 (regulatory factor X3)
- RFX6 (regulatory factor X6)
- RHBDF1 (rhomboid 5 homolog 1)
- RHBDF2 (rhomboid 5 homolog 2)
- RSAD2 (radical S-adenosyl methionine domain containing 2)
- SAA1 (serum amyloid A1)
- SERGEF (secretion regulating guanine nucleotide exchange factor)
- SIRT6 (sirtuin 6)
- SLC12A2 (solute carrier family 12 member 2)
- SLC25A22 (solute carrier family 25 member 22)
- SLC8B1 (solute carrier family 8 member B1)
- SNAP25 (synaptosome associated protein 25)
- SSTR5 (somatostatin receptor 5)
- STX1A (syntaxin 1A)
- STXBP5 (syntaxin binding protein 5)
- STXBP5L (syntaxin binding protein 5L)
- SYT7 (synaptotagmin 7)
- SYTL4 (synaptotagmin like 4)
- TFAP2B (transcription factor AP-2 beta)
- TGFB1 (transforming growth factor beta 1)
- TGFB2 (transforming growth factor beta 2)
- TGFB3 (transforming growth factor beta 3)
- TMED10 (transmembrane p24 trafficking protein 10)
- TNF (tumor necrosis factor)
- TREM2 (triggering receptor expressed on myeloid cells 2)
- TTN (titin)
- UNC13B (unc-13 homolog B)
- UQCC2 (ubiquinol-cytochrome c reductase complex assembly factor 2)
